N-acetylglucosamine-6-phosphate deacetylase activity
Xenopus laevis, Gene Ontology annotations

Catalysis of the reaction: H2O + N-acetyl-D-glucosamine 6-phosphate = acetate + D-glucosamine 6-phosphate.

Identifier: GO:0008448
Parent terms: is a hydrolase activity, acting on carbon-nitrogen (but not peptide) bonds, in linear amides; is a deacetylase activity
Aspect: molecular function
Evidence codes: IEA electronic annotation

Genes annotated directly (1):
- amdhd2.L (amidohydrolase domain containing 2 L homeolog): enables, IEA
